Organism: Homo sapiens
Source: Harmonizome dataset HMDB Metabolites of Enzymes
Set type: metabolite
Association: protein-metabolite associations by manual literature curation
Measurement: association by literature curation

Genes (34):
- APOA1 (apolipoprotein A1)
- APOA4 (apolipoprotein A4)
- APOA5 (apolipoprotein A5)
- APOB (apolipoprotein B)
- APOC3 (apolipoprotein C3)
- APOE (apolipoprotein E)
- CD36 (CD36 molecule (CD36 blood group))
- CEL (carboxyl ester lipase)
- CES1 (carboxylesterase 1)
- CETP (cholesteryl ester transfer protein)
- CPT1A (carnitine palmitoyltransferase 1A)
- CPT1B (carnitine palmitoyltransferase 1B)
- CPT2 (carnitine palmitoyltransferase 2)
- DGAT1 (diacylglycerol O-acyltransferase 1)
- DGAT2 (diacylglycerol O-acyltransferase 2)
- LIPA (lipase A, lysosomal acid type)
- LIPC (lipase C, hepatic type)
- LIPE (lipase E, hormone sensitive type)
- LIPF (lipase F, gastric type)
- LIPG (lipase G, endothelial type)
- LPL (lipoprotein lipase)
- MGLL (monoglyceride lipase)
- MOGAT1 (monoacylglycerol O-acyltransferase 1)
- MOGAT2 (monoacylglycerol O-acyltransferase 2)
- MOGAT3 (monoacylglycerol O-acyltransferase 3)
- MTTP (microsomal triglyceride transfer protein)
- P4HB (prolyl 4-hydroxylase subunit beta)
- PLB1 (phospholipase B1)
- PNLIP (pancreatic lipase)
- PNLIPRP1 (pancreatic lipase related protein 1)
- PNLIPRP2 (pancreatic lipase related protein 2 (gene/pseudogene))
- PNPLA3 (patatin like domain 3, 1-acylglycerol-3-phosphate O-acyltransferase)
- PNPLA4 (patatin like domain 4, phospholipase and triacylglycerol lipase)
- SLC27A1 (solute carrier family 27 member 1)

Gene set: TG(18:3(9Z,12Z,15Z)/24:1(15Z)/20:4(8Z,11Z,14Z,17Z))
Link: http://www.hmdb.ca/metabolites/HMDB55248
